Klebsiella phage K5-4: curated Gene Ontology annotations
Source: UniProt-GOA
Evidence codes: IDA direct assay

symbiont entry into host cell via disruption of host cell glycocalyx (biological process, GO:0098996)
- k54_038 (Depolymerase 2, capsule K5-specific): involved in, IDA PMID:28676686
